protein K33-linked deubiquitination (GO:1990168)
Homo sapiens, miEAA, GO Annotations indirect mature

microRNAs (305):
hsa-miR-6742-5p, hsa-miR-548g-3p, hsa-miR-518f-5p, hsa-miR-548h-5p, hsa-miR-888-5p, hsa-miR-16-1-3p, hsa-miR-6837-3p, hsa-miR-103a-3p, hsa-miR-520g-5p, hsa-miR-1193, hsa-miR-141-5p, hsa-miR-6826-3p, hsa-miR-6516-5p, hsa-miR-3928-5p, hsa-miR-5692c, hsa-miR-129-5p, hsa-miR-548o-3p, hsa-miR-302d-3p, hsa-miR-4781-3p, hsa-miR-523-5p, hsa-miR-5692a, hsa-miR-588, hsa-miR-200c-5p, hsa-miR-498-5p, hsa-miR-1298-3p,
hsa-miR-4316, hsa-miR-520c-3p, hsa-miR-6754-3p, hsa-miR-4760-5p, hsa-miR-372-3p, hsa-miR-383-5p, hsa-miR-548aq-5p, hsa-miR-196a-5p, hsa-miR-449c-3p, hsa-miR-655-3p, hsa-miR-550a-3-5p, hsa-miR-1273h-3p, hsa-miR-4310, hsa-let-7g-5p, hsa-miR-520h, hsa-miR-548av-5p, hsa-miR-3149, hsa-miR-3927-3p, hsa-let-7b-5p, hsa-miR-23c, hsa-miR-197-3p, hsa-miR-4458, hsa-miR-5582-3p, hsa-miR-1323, hsa-miR-181a-5p,
hsa-miR-6741-5p, hsa-miR-2115-3p, hsa-miR-4659a-3p, hsa-miR-548aq-3p, hsa-miR-670-5p, hsa-miR-19b-3p, hsa-miR-3679-3p, hsa-miR-520c-5p, hsa-miR-193b-5p, hsa-miR-3130-5p, hsa-miR-130a-5p, hsa-miR-6507-5p, hsa-miR-520e-3p, hsa-miR-5692b, hsa-miR-3185, hsa-miR-4732-5p, hsa-miR-4716-5p, hsa-miR-520a-3p, hsa-miR-576-5p, hsa-miR-4732-3p, hsa-let-7c-5p, hsa-miR-335-3p, hsa-miR-21-5p, hsa-miR-3973, hsa-miR-6832-5p,
hsa-miR-520d-3p, hsa-miR-8073, hsa-miR-6859-3p, hsa-miR-29a-3p, hsa-miR-518d-5p, hsa-miR-548k, hsa-miR-412-3p, hsa-miR-30b-5p, hsa-miR-520g-3p, hsa-miR-3606-3p, hsa-miR-3606-5p, hsa-miR-6855-5p, hsa-miR-3145-3p, hsa-miR-4782-5p, hsa-miR-190a-3p, hsa-miR-5591-3p, hsa-miR-4667-3p, hsa-miR-8069, hsa-miR-320b, hsa-miR-1277-5p, hsa-miR-10a-5p, hsa-miR-181a-2-3p, hsa-miR-23b-3p, hsa-miR-2278, hsa-miR-3144-3p,
hsa-miR-218-2-3p, hsa-miR-513c-3p, hsa-let-7a-5p, hsa-miR-4455, hsa-miR-5093, hsa-miR-4650-3p, hsa-miR-4680-3p, hsa-miR-580-5p, hsa-miR-221-5p, hsa-miR-302c-3p, hsa-miR-4659b-3p, hsa-miR-374c-5p, hsa-miR-20b-5p, hsa-miR-548as-5p, hsa-miR-5706, hsa-miR-19a-5p, hsa-miR-369-3p, hsa-miR-3674, hsa-miR-1283, hsa-miR-373-3p, hsa-miR-551b-5p, hsa-miR-374a-5p, hsa-miR-548ah-3p, hsa-miR-144-3p, hsa-miR-4731-5p,
hsa-miR-526a-5p, hsa-miR-548a-5p, hsa-miR-1271-3p, hsa-miR-6077, hsa-miR-202-3p, hsa-miR-4783-5p, hsa-miR-92a-3p, hsa-miR-548am-3p, hsa-miR-2681-5p, hsa-miR-3156-5p, hsa-miR-320a-3p, hsa-miR-106b-5p, hsa-miR-933, hsa-miR-1295b-5p, hsa-miR-4429, hsa-miR-6073, hsa-miR-320d, hsa-miR-520f-3p, hsa-miR-3187-3p, hsa-miR-4729, hsa-miR-550b-2-5p, hsa-miR-6507-3p, hsa-miR-6887-3p, hsa-miR-526b-3p, hsa-miR-3614-3p,
hsa-miR-676-5p, hsa-miR-875-5p, hsa-miR-3688-3p, hsa-miR-4312, hsa-miR-548l, hsa-miR-4735-5p, hsa-miR-302b-3p, hsa-miR-548y, hsa-miR-320c, hsa-miR-548j-3p, hsa-miR-2392, hsa-miR-6776-5p, hsa-miR-573, hsa-miR-378j, hsa-miR-3678-3p, hsa-miR-548w, hsa-miR-1255b-2-3p, hsa-miR-643, hsa-miR-98-5p, hsa-miR-298, hsa-miR-302a-3p, hsa-miR-513a-3p, hsa-miR-6134, hsa-miR-125a-5p, hsa-miR-6806-3p,
hsa-miR-548b-5p, hsa-miR-519b-5p, hsa-miR-1294, hsa-miR-583, hsa-miR-519c-5p, hsa-miR-6718-5p, hsa-miR-3116, hsa-miR-8054, hsa-miR-20a-5p, hsa-miR-3658, hsa-miR-505-3p, hsa-miR-4709-3p, hsa-miR-548d-5p, hsa-miR-9-3p, hsa-miR-8086, hsa-miR-548au-5p, hsa-miR-548bb-5p, hsa-miR-548j-5p, hsa-miR-559, hsa-miR-26b-5p, hsa-miR-6818-5p, hsa-miR-519a-5p, hsa-miR-3691-3p, hsa-miR-550a-3p, hsa-miR-877-5p,
hsa-miR-6839-5p, hsa-miR-548a-3p, hsa-miR-4435, hsa-miR-1299, hsa-miR-4670-3p, hsa-miR-125b-5p, hsa-miR-203b-5p, hsa-let-7d-5p, hsa-let-7f-5p, hsa-miR-548ar-5p, hsa-miR-29b-3p, hsa-miR-3120-3p, hsa-miR-1237-3p, hsa-miR-520b-3p, hsa-miR-6795-3p, hsa-miR-548ae-3p, hsa-miR-548ap-5p, hsa-miR-661, hsa-miR-92a-2-5p, hsa-miR-34a-5p, hsa-miR-6804-5p, hsa-miR-374b-5p, hsa-miR-548aj-3p, hsa-miR-548am-5p, hsa-miR-4711-3p,
hsa-miR-7-5p, hsa-miR-8061, hsa-miR-548ab, hsa-miR-196b-5p, hsa-miR-93-5p, hsa-miR-522-5p, hsa-miR-4728-3p, hsa-miR-6882-5p, hsa-miR-770-5p, hsa-miR-140-5p, hsa-miR-4764-5p, hsa-miR-136-3p, hsa-miR-4482-5p, hsa-miR-548f-3p, hsa-miR-6867-5p, hsa-miR-550a-5p, hsa-miR-519d-3p, hsa-miR-302e, hsa-miR-361-5p, hsa-miR-574-5p, hsa-miR-548c-5p, hsa-miR-3160-5p, hsa-miR-1912-3p, hsa-miR-16-5p, hsa-miR-513b-3p,
hsa-miR-18a-5p, hsa-let-7i-5p, hsa-miR-548ae-5p, hsa-miR-5700, hsa-miR-24-3p, hsa-miR-6083, hsa-miR-548ar-3p, hsa-miR-6831-5p, hsa-miR-127-5p, hsa-miR-4777-5p, hsa-let-7e-5p, hsa-miR-19a-3p, hsa-miR-548az-3p, hsa-miR-7161-3p, hsa-miR-17-5p, hsa-miR-6128, hsa-miR-4772-5p, hsa-miR-4635, hsa-miR-548ad-5p, hsa-miR-6866-5p, hsa-miR-4319, hsa-miR-221-3p, hsa-miR-548ay-5p, hsa-miR-5011-5p, hsa-miR-324-5p,
hsa-miR-4701-5p, hsa-miR-4263, hsa-miR-3126-3p, hsa-miR-1303, hsa-miR-875-3p, hsa-miR-6846-3p, hsa-miR-548s, hsa-miR-3170, hsa-miR-518e-5p, hsa-miR-3616-5p, hsa-miR-548x-3p, hsa-miR-6733-3p, hsa-miR-548e-3p, hsa-miR-410-3p, hsa-miR-6875-3p, hsa-miR-892a, hsa-miR-3692-5p, hsa-miR-516b-5p, hsa-miR-5589-5p, hsa-miR-23a-3p, hsa-miR-7157-5p, hsa-miR-548ak, hsa-miR-4727-3p, hsa-miR-106a-5p, hsa-miR-4500,
hsa-miR-4460, hsa-miR-548i, hsa-miR-142-3p, hsa-miR-548o-5p, hsa-miR-586
